Organism: Gallus gallus
Source: Gene Ontology annotations
Aspect: biological process
Evidence codes: IBA biological aspect of ancestor; IDA direct assay; IEA electronic annotation; TAS traceable author statement

Genes annotated directly (5):
- PCK1 (phosphoenolpyruvate carboxykinase 1): involved in, TAS PMID:14653465
- CLPS (colipase): involved in, IEA
- CCK (cholecystokinin): involved in, IDA PMID:8355559; IEA; IBA
- UCN3 (urocortin 3): involved in, IEA
- A0A8V1AI14: involved in, IEA

Further genes annotated to more specific terms (35):
A0A8V0YK80, A0A8V0ZRJ7, A0A8V1A3Y0, A0A8V1AKK7, AQP1, AQP5, CD36, CEL, CHRM3, CHRM5, CRACD, ENPP7, FABP2, FOLH1, HEPH, HRH2, HSPB1, HTR4, KCNQ1, LIMA1, NPC1, NPPC, NPR2, OVOA, OVOB,
PBLD, RBP4, SLC35G1, SLC4A9, STRAP, TJP2, TLR4, UGCG, VIL1, VSIG1

GO term: digestion
The whole of the physical, chemical, and biochemical processes carried out by multicellular organisms to break down ingested nutrients into components that may be easily absorbed and directed into metabolism.
Identifier: GO:0007586
Parent terms: is a multicellular organismal process
Child terms with annotated genes: digestive system process (35); lipid digestion (9)
